# PD231855

Organism: Homo sapiens
Source: Probes & Drugs

Targets (5):
- HPGD (15-hydroxyprostaglandin dehydrogenase): biochemical pActivity 4.6
- KMT2A (lysine methyltransferase 2A): biochemical pActivity 4.55
- MEN1 (menin 1): biochemical pActivity 4.55
- PTPN11 (protein tyrosine phosphatase non-receptor type 11): biochemical pActivity 4.95
- RORC (RAR related orphan receptor C): biochemical pActivity 4.45
